Organism: Homo sapiens
Source: ChEA3 tissue library, endocrine glands
Content: genes co-expressed with the factor in samples of this tissue

Co-expressed genes (300):
HOOK2, RCN2, EMC10, UBAC2, RING1, DCST2, ZMIZ2, PPARD, AC006449.1, AC006449.2, PBX2, MARCHF9, S100A13, RP11-673C5.1, RAB25, RPS12, RAB11B, MKRN1, CDK5RAP3, SSH3, XXCOS-LUCA11.5, CNKSR1, RHPN1, SPACA6, PRSS16,
BTBD2, SH3GLB2, WDR6, HGSNAT, SUPT5H, TADA3, INTS11, SPINT2, CTDSP1, ATN1, PTMA, STMN3, HNRNPH3, SH2B1, STAT6, PRR12, RGL2, CTD-3018O17.5, HNRNPA3, MBD6, MBD3, MACROH2A2, EPS8L1, MROH7-TTC4, LRCH4,
AC255361.1, LMBR1L, CD40, RUSF1, SYTL1, RPL24, VANGL2, SIGIRR, ZFAND3, TMC4, CAMSAP3, AC072052.7, AP1M2, MT-CO2, PRSS8, TNK2, PHC1, PTMS, LENG8, ZNF575, RP4-798A17.5, DVL3, EPCAM, SCAMP4, METTL25B,
ODAD4, SHKBP1, RPL39P40, CNPPD1, RP11-488L18.6, CTSO, RNF224, CLDN7, LTBP3, INO80E, LBH, RGL3, KRTDAP, TSPAN31, LSR, ANO7L1, RABL2B, PRR14, GSDMD, HNRNPUL2, ORMDL3, CCNO, SEPTIN8, EXD3, SNRNP70,
PLVAP, RP4-669P10.19, CSNK1D, SLC25A6, DDAH2, HNRNPA2B1, RP11-242D8.2, CLDN4, TPD52, FKBP8, RIBC2, MLLT6, IGSF8, ZNF385A, DNAJB2, LZTS2, VWA1, RXRB, SHROOM1, CRIPAK, CCHCR1, MTATP6P26, MSL1, MT-ND6, CBY3,
GRIPAP1, MPZL2, DDR1, PLEKHB1, POLL, RP11-478C6.6, PHF1, RPL9P29, F11R, FBXW4, ANXA9, PDAP1, EVPL, INPPL1, AC008746.5, ARVCF, IRF3, AC132008.1, SPRYD3, ENSA, ECRG4, PABPN1, DYNLRB2, GABBR1, KRTAP5-9,
SSB, TNFSF13, MZB1, SIX5, CCDC159, SUCLG1, LLNLF-191C12.1, APBA2, ALKAL1, HNRNPA1, TMEM125, ERBB2, ISY1-RAB43, CAMKK1, PAOX, ZBTB4, PNN, BICDL1, PERP, RP13-608F4.5, CFAP36, TPT1, UPF3A, PROM2, PPP1R14C,
KDELR1, NOXA1, TLE5, PTK7, SLC2A11, NDUFA3P4, IZUMO4, LTBP4, HIRIP3, CBX7, C1QTNF5, SELENBP1, TBCD, ACIN1, POMGNT1, HEY2, USF2, FHIP2B, PXYLP1, NCF1, MINK1, YWHAE, HNRNPA0, ELMO3, PHC1P1,
CDC42BPG, RP11-848P1.7, NRBP2, RP11-735A19.3, DUOXA1, USP20, CHST1, TLE2, TCTN3, AC003973.1, NKX2-1, AIP, FUS, PJVK, TRIM41, SF1, ZNF428, AC069257.6, GNAI2, BCAM, LINGO4, SLC39A7, RND2, ST14, EIF3C,
CLDN3, CTF1, DYNC2I2, GNL1, HDAC7, JTB, TCF23, TMEM278, FBRS, CDK11B, SCX, TMEM214, VSIG2, INPP5E, IRF9, KCNC3, EPHB6, IL4, MAPK3, RP11-1348G14.6, CSRP1, TMEM259, RNF121, EFHD1, ZFP36L1,
FOXP4, CCDC92, GPR27, C21orf140, PRKCSH, ARHGEF1, NAGK, TRPC2, ARHGEF16, RSKR, H2AB3, CAPN1, F8A1, VN2R19P, CIMAP3, TDRP, CDC50B, SLC36A3, STXBP3, NME5, LRRC75B, TEX261, AC009963.3, RP11-521C10.1, GALNT12,
APH1A, LCN12, RP11-972P1.8, PACS2, KIAA1191, SEMA4C, RP11-638I8.1, SAFB2, RBMXP4, MLLT1, HERC2P11, LDLRAP1, MAGEF1, TAF15, ALS2CL, TIGD4, GORASP1, ZNF865, CAPG, RP11-51O6.1, PNLIPRP1, ITIH5, ARLN, EPOR, FBXL16

Transcription factor: ATF6B (activating transcription factor 6 beta)
